Relations of Homo sapiens PCMTD1 in curated interaction databases, through Pathway Commons

PCMTD1 interacts with AURKB (BioGRID) [PMID 31586073]; BRWD3 (BioGRID) [PMID 31753913]; CBL (BioGRID) [PMID 36470425]; CIT (BioGRID) [PMID 31586073]; CUL5 (IntAct/BioGRID) [PMID 21145461, 28514442, 31253590, 33961781, 35486881]; ELAVL1 (BioGRID) [PMID 19322201]; ELOB (BioGRID) [PMID 31253590]; EWSR1 (BioGRID) [PMID 29884807]; HNRNPH1 (BioGRID) [PMID 26760575]; JUN (IntAct) [PMID 25609649]; LINC02912 (BioGRID) [PMID 33961781]; MATR3 (BioGRID) [PMID 29884807]; MRPS11 (IntAct/BioGRID) [PMID 26186194, 28514442, 33961781]; NANOG (BioGRID) [PMID 26687479]; PRKN (IntAct/BioGRID) [PMID 32814053, 35256949]; RNF7 (BioGRID) [PMID 33961781]; RPN2 (BioGRID) [PMID 36168628]; RPS14 (IntAct/BioGRID) [PMID 28514442, 33961781]; SCHIP1 (IntAct) [PMID 20195357]; SEPTIN3 (IntAct/BioGRID) [PMID 28514442]; UBC (BioGRID) [PMID 28190767].